Organism: Homo sapiens
Source: miEAA, miRTarBase mature

microRNAs (30):
hsa-miR-30d-5p, hsa-miR-5191, hsa-miR-3686, hsa-miR-302d-3p, hsa-miR-519c-3p, hsa-miR-18b-5p, hsa-miR-372-3p, hsa-miR-6728-5p, hsa-miR-302b-3p, hsa-miR-373-3p, hsa-miR-20a-5p, hsa-miR-18a-5p, hsa-miR-520a-3p, hsa-miR-4662a-3p, hsa-miR-335-5p, hsa-miR-519a-3p, hsa-miR-5187-5p, hsa-miR-302c-3p, hsa-miR-298, hsa-miR-302a-3p, hsa-miR-3658, hsa-miR-520d-3p, hsa-miR-302e, hsa-miR-520c-3p, hsa-miR-519b-3p,
hsa-miR-520b-3p, hsa-miR-1276, hsa-miR-4735-3p, hsa-miR-520f-3p, hsa-miR-520e-3p

microRNA set: IRF2
